Organism: Xenopus tropicalis
Source: Gene Ontology annotations
Aspect: molecular function
Evidence codes: IEA electronic annotation

Genes annotated directly: enables, IEA (6):
- aoc1 (amine oxidase, copper containing 1)
- lox (lysyl oxidase)
- loxl1 (lysyl oxidase like 1)
- loxl2 (lysyl oxidase like 2)
- loxl3 (lysyl oxidase like 3)
- loxl4 (lysyl oxidase like 4)

Further genes annotated to more specific terms (10):
- aoc2 (amine oxidase, copper containing 2)
- aoc3 (amine oxidase, copper containing 3)
- dao (D-amino-acid oxidase)
- ddo (D-aspartate oxidase)
- il4i1 (interleukin 4 induced 1)
- LOC100495198 (amine oxidase [flavin-containing] A)
- LOC100496394 (L-amino-acid oxidase)
- maoa (monoamine oxidase A)
- maob (monoamine oxidase B)
- pnpo (pyridoxamine 5'-phosphate oxidase)

GO term: oxidoreductase activity, acting on the CH-NH2 group of donors, oxygen as acceptor
Catalysis of an oxidation-reduction (redox) reaction in which a CH-NH2 group acts as a hydrogen or electron donor and reduces an oxygen molecule.
Identifier: GO:0016641
Parent terms: is a oxidoreductase activity, acting on the CH-NH2 group of donors
Child terms with annotated genes: protein-lysine 6-oxidase activity (5); pyridoxamine phosphate oxidase activity (1); diamine oxidase activity (1); monoamine oxidase activity (10)
